# obsolete ketone body metabolic process

Organism: Xenopus tropicalis
Source: Gene Ontology annotations
Aspect: biological process
Evidence codes: IBA biological aspect of ancestor

OBSOLETE. The chemical reactions and pathways involving ketone body.

Genes annotated directly (1):
- oxct1 (3-oxoacid CoA-transferase 1): involved in, IBA

Identifier: GO:1902224
Synonyms: ketone body metabolism
